Organism: Homo sapiens
Source: Rat Genome Database disease ontology annotations
Evidence codes: EXP inferred from experiment; IAGP association of genotype and phenotype; IDA direct assay; ISO sequence orthology

Genes annotated directly (123):
- SHANK3 (SH3 and multiple ankyrin repeat domains 3): IAGP from ClinVar PMID:25741868
- SCAF4 (SR-related CTD associated factor 4): IAGP from ClinVar PMID:25741868
- KMT5B (lysine methyltransferase 5B): IAGP from ClinVar; IAGP from ClinVar PMID:25741868
- PNOC (prepronociceptin): EXP from CTD PMID:10401555
- NRXN1 (neurexin 1): IAGP from ClinVar PMID:25741868
- MECP2 (methyl-CpG binding protein 2): EXP from CTD PMID:19921286
- NF1 (neurofibromin 1): EXP from CTD PMID:21949590; IAGP from ClinVar PMID:17576681; IAGP from ClinVar PMID:25741868; 1 more
- SCN8A (sodium voltage-gated channel alpha subunit 8): IAGP from ClinVar PMID:23708187; IAGP from ClinVar PMID:25741868; IAGP from ClinVar PMID:28492532
- CACNA1A (calcium voltage-gated channel subunit alpha1 A): IAGP from ClinVar PMID:28492532
- CAMKMT (calmodulin-lysine N-methyltransferase): EXP from CTD PMID:26247364
- FGD1 (FYVE, RhoGEF and PH domain containing 1): IAGP from ClinVar PMID:25741868
- NSD2 (nuclear receptor binding SET domain protein 2): IAGP from ClinVar PMID:25741868
- PSMD12 (proteasome 26S subunit, non-ATPase 12): IAGP from ClinVar PMID:25741868
- TUBA1A (tubulin alpha 1a): IAGP from ClinVar PMID:25741868
- CBL (Cbl proto-oncogene): IAGP from ClinVar PMID:25741868
- POLR2A (RNA polymerase II subunit A): IAGP from ClinVar PMID:25741868
- PDE1B (phosphodiesterase 1B): EXP from CTD PMID:12077213
- SETD5 (SET domain containing 5): IAGP from ClinVar PMID:28492532
- POLG (DNA polymerase gamma, catalytic subunit): IAGP from ClinVar PMID:11555352; IAGP from ClinVar PMID:12210792
- MAP3K12 (mitogen-activated protein kinase kinase kinase 12): IAGP from ClinVar PMID:25741868
- KCNQ2 (potassium voltage-gated channel subfamily Q member 2): IAGP from ClinVar PMID:25741868
- MT2A (metallothionein 2A): ISO from CTD PMID:16216453
- HCFC1 (host cell factor C1): IAGP from ClinVar PMID:17576681
- ZMYM2 (zinc finger MYM-type containing 2): IAGP from ClinVar PMID:25741868
- CTNNB1 (catenin beta 1): IAGP from ClinVar PMID:23033978
- APP (amyloid beta precursor protein): EXP from CTD PMID:16474004
- AGO2 (argonaute RISC catalytic component 2): IAGP from ClinVar PMID:25741868
- VWF (von Willebrand factor): IAGP from ClinVar PMID:16985174
- IQSEC2 (IQ motif and Sec7 domain ArfGEF 2): IAGP from ClinVar; IAGP from ClinVar PMID:25741868
- SPG11 (SPG11 vesicle trafficking associated, spatacsin): IAGP from ClinVar PMID:25741868
- KMT2C (lysine methyltransferase 2C): IAGP from ClinVar PMID:25741868
- BCL2 (BCL2 apoptosis regulator): EXP from CTD PMID:17967740
- NUBPL (NUBP iron-sulfur cluster assembly factor, mitochondrial): IAGP from ClinVar PMID:20818383; IAGP from ClinVar PMID:23553477
- IL1B (interleukin 1 beta): EXP from CTD PMID:21290410
- TBC1D24 (TBC1 domain family member 24): IAGP from ClinVar PMID:25741868; IAGP from ClinVar PMID:32581362
- ELAVL4 (ELAV like RNA binding protein 4): ISO PMID:23545166
- TRIO (trio Rho guanine nucleotide exchange factor): IAGP from ClinVar PMID:25741868
- MAPK1 (mitogen-activated protein kinase 1): IAGP from ClinVar PMID:25741868
- TLR4 (toll like receptor 4): EXP from CTD PMID:29107071
- ACHE (acetylcholinesterase (Yt blood group)): EXP from CTD PMID:18533140
- POR (cytochrome p450 oxidoreductase): EXP from CTD PMID:21987461
- LIG4 (DNA ligase 4): IAGP from ClinVar PMID:11779494
- HTR1A (5-hydroxytryptamine receptor 1A): EXP from CTD PMID:12591222
- NTF4 (neurotrophin 4): ISO PMID:10869436
- CIT (citron rho-interacting serine/threonine kinase): IAGP from ClinVar PMID:25741868
- TH (tyrosine hydroxylase): EXP from CTD PMID:10984662; IAGP from ClinVar PMID:25741868
- PDHA1 (pyruvate dehydrogenase E1 subunit alpha 1): IAGP from ClinVar PMID:21914562
- TUBB3 (tubulin beta 3 class III): IAGP from ClinVar PMID:18414213
- DDX3X (DEAD-box helicase 3 X-linked): IAGP from ClinVar; IAGP from ClinVar PMID:25741868
- CHD2 (chromodomain helicase DNA binding protein 2): IAGP from ClinVar PMID:28492532
- MID1 (midline 1): IAGP from ClinVar PMID:17221865
- SCN2A (sodium voltage-gated channel alpha subunit 2): IAGP from ClinVar PMID:25741868
- APC2 (APC regulator of Wnt signaling pathway 2): IAGP from ClinVar PMID:28492532
- SURF1 (SURF1 cytochrome c oxidase assembly factor): IAGP from ClinVar PMID:10443880
- RPS6KA3 (ribosomal protein S6 kinase A3): IAGP from ClinVar PMID:25741868
- MICU1 (mitochondrial calcium uptake 1): EXP from CTD PMID:24336167
- CTCF (CCCTC-binding factor): IAGP from ClinVar; IAGP from ClinVar PMID:25741868
- MIR124-3 (microRNA 124-3): ISO from CTD PMID:28867212
- PPP1CB (protein phosphatase 1 catalytic subunit beta): IAGP from ClinVar PMID:25741868
- MT1X (metallothionein 1X): ISO from CTD PMID:16216453
- GRIA1 (glutamate ionotropic receptor AMPA type subunit 1): EXP from CTD PMID:16495937
- KL (klotho): EXP from CTD PMID:25309793
- RERE (arginine-glutamic acid dipeptide repeats): IAGP from ClinVar; IAGP from ClinVar PMID:25741868
- MED13 (mediator complex subunit 13): IAGP from ClinVar PMID:25741868
- SYP (synaptophysin): EXP from CTD PMID:21295146
- TRH (thyrotropin releasing hormone): EXP from CTD PMID:8405091
- HTR7 (5-hydroxytryptamine receptor 7): EXP from CTD PMID:21859099
- PSEN1 (presenilin 1): EXP from CTD PMID:25213453
- ASH1L (ASH1 like histone lysine methyltransferase): IAGP from ClinVar; IAGP from ClinVar PMID:25741868
- TSPEAR (thrombospondin type laminin G domain and EAR repeats): IAGP from ClinVar PMID:24033266
- MAU2 (MAU2 sister chromatid cohesion factor): IAGP from ClinVar PMID:25741868
- GK (glycerol kinase): IAGP from ClinVar PMID:25741868
- TRRAP (transformation/transcription domain associated protein): IAGP from ClinVar PMID:25741868
- CNKSR2 (connector enhancer of kinase suppressor of Ras 2): IAGP from ClinVar PMID:25741868
- ATRX (ATRX chromatin remodeler): IAGP from ClinVar PMID:10632111; IAGP from ClinVar PMID:28492532
- PHIP (PHIP subunit of CUL4-Ring ligase complex): IAGP from ClinVar PMID:25741868
- PRKN (parkin RBR E3 ubiquitin protein ligase): EXP from CTD PMID:12915482
- SLC17A7 (solute carrier family 17 member 7): EXP from CTD PMID:21295146
- DYNC1H1 (dynein cytoplasmic 1 heavy chain 1): IAGP from ClinVar PMID:10862709
- IKBKG (inhibitor of nuclear factor kappa B kinase regulatory subunit gamma): IAGP PMID:24489960
- DHX30 (DExH-box helicase 30): IAGP from ClinVar PMID:25741868
- NUS1 (NUS1 dehydrodolichyl diphosphate synthase subunit): IAGP from ClinVar PMID:25741868
- TRAF7 (TNF receptor associated factor 7): IAGP from ClinVar PMID:25741868
- CHRNB1 (cholinergic receptor nicotinic beta 1 subunit): IAGP from ClinVar PMID:17576681
- IL1RN (interleukin 1 receptor antagonist): EXP from CTD PMID:25665855; IDA PMID:10751560
- SLC17A6 (solute carrier family 17 member 6): EXP from CTD PMID:21295146
- FGFR2 (fibroblast growth factor receptor 2): IAGP from ClinVar PMID:24127277
- CLTC (clathrin heavy chain): IAGP from ClinVar PMID:25741868
- PAFAH1B1 (platelet activating factor acetylhydrolase 1b regulatory subunit 1): ISO PMID:10541472
- LAMB1 (laminin subunit beta 1): IAGP from ClinVar PMID:25741868
- DLG4 (discs large MAGUK scaffold protein 4): IAGP from ClinVar PMID:25741868
- KIF1A (kinesin family member 1A): IAGP from ClinVar PMID:28492532
- SIGMAR1 (sigma receptor chaperone 1): EXP from CTD PMID:15451042
- DBN1 (drebrin 1): ISO PMID:19837137
- TLK2 (tousled like kinase 2): IAGP from ClinVar PMID:25741868
- PTPN11 (protein tyrosine phosphatase non-receptor type 11): IAGP from ClinVar PMID:11992261
- MT-TK (mitochondrially encoded tRNA lysine): IAGP from ClinVar PMID:12784281
- MAPT (microtubule associated protein tau): EXP from CTD PMID:24556215
- IL6 (interleukin 6): disease progression, ISO PMID:9037082
- KIF11 (kinesin family member 11): IAGP from ClinVar PMID:22284827
- ARID1A (AT-rich interaction domain 1A): IAGP from ClinVar PMID:25741868
- PDGFRB (platelet derived growth factor receptor beta): IAGP from ClinVar PMID:25741868
- TMEM94 (transmembrane protein 94): IAGP from ClinVar PMID:25741868
- KMT2B (lysine methyltransferase 2B): IAGP from ClinVar PMID:32581362
- CNTNAP2 (contactin associated protein 2): ISO PMID:26873041
- CLCN4 (Cl-/H+ antiporter 4): IAGP from ClinVar PMID:25741868
- KCNT1 (potassium sodium-activated channel subfamily T member 1): IAGP from ClinVar PMID:28492532
- FGF10 (fibroblast growth factor 10): IAGP from ClinVar PMID:25741868
- IGF1 (insulin like growth factor 1): EXP from CTD PMID:34632857
- SZT2 (SZT2 subunit of KICSTOR complex): IAGP from ClinVar PMID:23932106
- NF2 (NF2, moesin-ezrin-radixin like (MERLIN) tumor suppressor): IAGP from ClinVar PMID:1484939
- GHR (growth hormone receptor): ISO PMID:22750159
- SLC2A1 (solute carrier family 2 member 1): IAGP from ClinVar PMID:19630075
- TAF1 (TATA-box binding protein associated factor 1): IAGP from ClinVar PMID:25741868
- APOD (apolipoprotein D): EXP from CTD PMID:18419796
- HMOX1 (heme oxygenase 1): EXP from CTD PMID:11718997
- KAT6A (lysine acetyltransferase 6A): IAGP from ClinVar PMID:25741868
- VEGFA (vascular endothelial growth factor A): EXP from CTD PMID:20801723
- SLC6A1 (solute carrier family 6 member 1): IAGP from ClinVar PMID:25741868
- ALDH5A1 (aldehyde dehydrogenase 5 family member A1): IAGP from ClinVar PMID:28492532
- MEIS2 (Meis homeobox 2): IAGP PMID:24678003
- MRE11 (MRE11 double strand break repair nuclease): IAGP from ClinVar PMID:23080121
- CACNA1H (calcium voltage-gated channel subunit alpha1 H): IAGP from ClinVar PMID:25741868

Genes annotated directly: IAGP from ClinVar (19):
ZIC1, PTPRQ, SMARCB1, FRMPD4, ATP2B2, EEF1A2, BBIP1, ASXL3, SLC17A5, STAG1, AFF2, CHD5, MED23, MAPK8IP3, YWHAG, EP300, CACNA1D, FBXO28, KMT2E

Further genes annotated to more specific terms (30):
ANKRD11, ARAF, BRWD3, CHRNA4, DCDC2, DNAAF4, DNAH11, DRD4, DSCAM, FOXP2, FRMD5, GABRA3, KCNA1, KCNB1, KCNH1, NCAN, NEXMIF, NR2F1, NSD1, ORAI1, PCDH19, PRICKLE2, RNF135, RNF168, SLC6A3,
SMC1A, STIM1, STX1B, SYN1, TRMU

Disease: learning disability
A specific developmental disorder that involves difficulty in scholastic skills such as reading, writing, spelling, reasoning, recalling and/or organizing information resulting from the brain's inability to receive and process information.
Identifier: DOID:8927
Synonyms: academic skill disorder; adult learning disorder; adult learning disorders; Developmental Academic Disorder; Developmental Academic Disorders; Developmental Disorders of Scholastic Skills
Parent terms: is a specific developmental disorder; is a communication disorder; is a Neurodevelopmental Disorders
Child terms with annotated genes: writing disorder (1); chromosome 17q11.2 deletion syndrome (2); Riddle syndrome (1); dyscalculia (4); reading disorder (27); Epilepsy, X-linked, with or without impaired intellectual development and dysmorphic features (3)
